Hereditary Malignant Neoplasm
Homo sapiens, Harmonizome dataset DisGeNET Gene-Disease Associations

Link: https://www.disgenet.org/browser/0/1/0/C1333600
Set type: disease
Association: gene-disease associations curated from genetic association studies
Measurement: genetic association by data aggregation from genome-wide association and other genetic association studies

Genes (58):
MLH1, PMS2, ERBB2, CYGB, TOPBP1, IGF1, MEN1, CAPN10, RAD51, PTCH1, NF2, MDM2, SDHA, XRCC2, MUTYH, ARL11, PALB2, ATM, NBN, GABPA, BRCA2, MSH6, RET, MRC1, BRIP1,
CDKN2A, CHEK2, MSH2, BLM, CDH1, GCG, GNAQ, PARP1, BRCA1, COL11A2, MED18, CDC73, APC, NFE2L2, VHL, PARP4, BRAF, PDXP, TP53, BAP1, MRE11, PTEN, CHGA, CDKN2B, MAP3K11,
CDK4, NLRP2, MUC1, CLDN10, TGFBR1, MYC, BARD1, RAD50
